pituitary adenoma 3
Drosophila melanogaster, Alliance of Genome Resources disease annotations

A pituitary adenoma characterized by development of predominantly GH-secreting pituitary adenomas but also in some patients ACTH-secreting adenomas that has material basis in somatic mutation in the GNAS gene on chromosome 20q13.32.

Identifier: DOID:0112010
Synonyms: PITA3; pituitary adenoma 3, multiple types
Parent terms: is a pituitary adenoma
Evidence codes: IEA electronic annotation

Associated genes (1):
- Galphas (G protein alpha subunit s): implicated via orthology, IEA based on GNAS (Hsa)
